# sperm mitochondrial sheath assembly

Organism: Macaca mulatta
Source: Gene Ontology annotations
Aspect: biological process
Evidence codes: IEA electronic annotation

The assembly and organization of the sperm mitochondrial sheath, the tightly packed helical sheath of ATP-producing mitochondria restricted to the midpiece of the sperm flagellum.

Genes annotated directly: involved in, IEA (6):
CFAP65, VDAC3, TBC1D21, CFAP58, GK2, ARMC12

Identifier: GO:0120317
Parent terms: is a cellular component assembly; part of sperm flagellum assembly
